microRNA set: NONMMUG018632
Species: Mus musculus
Database: miEAA, NPInter mature

microRNAs (14):
mmu-miR-340-5p, mmu-miR-330-5p, mmu-miR-497a-5p, mmu-miR-142a-3p, mmu-miR-1197-3p, mmu-miR-493-3p, mmu-miR-326-3p, mmu-miR-362-5p, mmu-miR-5624-3p, mmu-miR-370-3p, mmu-miR-200a-3p, mmu-miR-665-3p, mmu-miR-193a-3p, mmu-miR-543-3p
